Organism: Mus musculus
Source: Gene Ontology annotations
Aspect: biological process
Evidence codes: IMP mutant phenotype

Genes annotated directly (2):
- Agt (angiotensinogen): acts upstream of or within, IMP PMID:11606482; IMP PMID:9507198; IMP PMID:9852267
- Agtr1a (angiotensin II receptor, type 1a): acts upstream of or within, IMP PMID:12167595

Further genes annotated to more specific terms (1):
- Cyba (cytochrome b-245, alpha polypeptide)

GO term: regulation of renal output by angiotensin
The process in which angiotensin directly modulates the rate of urine output by the kidney.
Identifier: GO:0002019
Synonyms: angiotensin mediated regulation of renal output; angiotensin-mediated regulation of renal output
Parent terms: is a regulation of blood volume by renin-angiotensin
Child terms with annotated genes: negative regulation of renal output by angiotensin (1)
